Gene set: CSTF3
Species: Homo sapiens
Database: Harmonizome dataset Pathway Commons Protein-Protein Interactions
Description: cleavage stimulation factor, 3' pre-RNA, subunit 3, 77kDa. The protein encoded by this gene is one of three (including CSTF1 and CSTF2) cleavage stimulation factors that combine to form the cleavage stimulation factor complex (CSTF). This complex is involved in the polyadenylation and 3' end cleavage of pre-mRNAs. The encoded protein functions as a homodimer and interacts directly with both CSTF1 and CSTF2 in the CSTF complex. Alternative splicing results in multiple transcript variants encoding different isoforms. [provided by RefSeq, Jul 2008] (NCBI Entrez Gene Database, 1479)
Link: http://www.ncbi.nlm.nih.gov/gene/1479
Set type: interacting protein
Association: protein-protein associations from low-throughput or high-throughput protein-protein interaction data
Measurement: association by data aggregation

Genes (1353):
RPL27, SF3A1, NCAPG, GOLGB1, PFKM, INTS12, EXOSC10, IGF2BP1, POLR2B, CAPZA1, SRSF11, HNRNPR, KIFC1, CWC15, THOC1, GTF3C5, MDN1, TECR, KCTD12, PLEC, SART1, ATP2A3, WDR33, RXRB, WAPL,
MICU2, TNFAIP2, LSM14A, MARS1, PPP2R2A, CYFIP1, ZC3HAV1, POLR2E, SFI1, APBB1IP, SNRPA1, SRPRA, ILK, DDX47, NIPSNAP1, GTF2I, USP7, EIF4B, DDX27, PEG10, UBE2N, AURKB, SGPL1, PARP4, CTPS1,
ACTL6A, ATXN2L, THOC2, DARS1, PRPF31, CAMK2D, FUBP3, ATP2B3, PDCD6IP, SRP68, ATP2B2, ARHGEF1, LAS1L, DIAPH1, SSBP1, EIF2D, CKAP4, BUB1B, MED12, HMGB3, BRD2, GTF3C4, SNUPN, PSMC1, AFG3L2,
PSMD11, CPNE3, CCT2, ALDH2, MCM4, CYRIB, SRPRB, RPS7, RPL36A, RNF17, LSM2, MPO, EEF1A1, HNRNPL, SLC25A13, SCCPDH, ATP5F1C, RNMT, BABAM2, SF3B2, SNRPC, XPO6, SLC25A24, DNM2, CHD4,
PARVB, FBL, PTCD3, U2AF2, CPSF2, CDK4, ZNF326, CDC16, SEC63, NCKAP1L, OTULINL, DDX17, XPO7, SNRPD1, ALDH18A1, ANXA11, HDAC1, CUL1, TRAP1, DDX54, ARF4, STXBP2, MYC, SPATS2L, PDLIM7,
CPSF7, EEF2, EXOC2, TRMT1L, EIF2S2, BUD23, TRIP12, TIA1, RTCA, HAT1, SNX2, ATAD3A, ZFR, EIF3D, CDC37, IKBIP, MAD1L1, PRMT1, EHMT1, CTNND1, RPL26L1, STAT3, DDX3X, COPG1, CAPG,
TXN, ALAD, GARS1, MATR3, EXOC5, SEPTIN9, RPL13, POLDIP3, HNRNPC, RPL6, PLOD3, CAND1, TMEM109, SYNE1, CUL4B, DDX5, USP10, MAP2K4, ESF1, WDR77, EPB41L1, RPS6KA2, SURF4, UBA5, RPS8,
NSD2, POLR2A, GNAL, SLC25A3, DDX19A, CDC5L, VPS33B, NPM1, STAU1, RRAGA, GRK2, SUB1, RTRAF, MELK, ACTG1, POLR3D, SRRM1, MPP2, LENG9, PAXIP1, BID, SNU13, BZW2, NR2F6, GRWD1,
EIF3G, PCBP1, OGDH, HSP90AB4P, RPL23, XPO1, NOM1, RPS11, CAP1, CYFIP2, SF3A2, AP3B1, BCAS2, BMS1, MSH3, GNAS, SPTBN1, MAP1S, NUCLEOLIN, HSD17B4, PLCD3, PPIG, EPPK1, SND1, TFAM,
KHDRBS1, TP53, MOGS, ATAD3C, ERCC1, RPS9, RPLP0, FAF1, UQCRC2, RPL3, CTCF, SFPQ, DDX21, EEF1D, SEC23A, UBC, PSMD7, RPL7A, RPL4, PSMC3, XPO5, KIF5C, CNBP, SLC7A5, S100A10,
GALK1, RPS21, HADHA, BUB3, API5, GSPT1, HNRNPDL, HSP90AB2P, PNO1, NOMO1, UPF1, VASP, DSP, DAP3, RBM3, GTPBP10, TOX4, TCP1, FAF2, RPN1, LIMS1, PTBP2, SCYL1, RPL31, HIC2,
AFG2A, GEMIN6, SMARCC1, CHCHD1, PRP4K, TPP1, BRD8, MRPS34, DDB2, PUM1, ANAPC7, GSDME, OXSR1, UFL1, PLIN3, RTCB, GNA14, POLR2I, PURA, RFC5, TBL1XR1, UBA7, ACTR2, RBM14, PHF5A,
CNOT10, PUM3, EIF3I, CHLSN, DYNC1H1, DPYSL2, LSM12, COPS6, EIF4G1, LARP1, HSP90AA2P, EHD4, C1QBP, MTA2, CDKN2AIP, HPSE, YBX1, PRKCD, IARS1, SLC1A3, RNH1, DARS2, ORC3, DIDO1, RPS23,
NFKB2, SMC4, SNRPA, KLC1, CAVIN1, AGPAT5, COPB1, ATXN10, HNRNPD, MED16, KMT2D, GNAO1, TARS1, MRPS17, RPLP1, CLASP1, ELF2, HIP1R, ARHGEF7, GNB3, RNF2, EIF4H, RBBP7, RIF1, ATP5F1B,
PNN, ABCD1, CELF2, SDHA, PSMD12, LRRC47, SCYL2, SEC31B, POGZ, HSP90AA1, RPL19, MAP7, SNAPC4, EIF2B4, STK24, LAD1, SLC25A12, NRDC, SHOC2, PDHB, PUM2, POLD2, CDC73, LARP4, TMEM214,
POP1, WDR18, DHCR7, PRPF40A, SLC3A2, MRPL18, FKBP8, RPS6KB2, SENP3, RPS6KA1, XRCC6, RUVBL1, SMARCA2, NOC2L, CDC23, NCAPH, RPS12, TUBB, HEATR3, AIFM1, ARFIP1, PSPC1, SRP72, ITGB2, DDX19B,
TFB2M, MRPS7, MRPL40, EXOSC6, ATRX, FEN1, ATP2A2, NELFE, DTYMK, STAG1, CCDC88C, ATP2B4, SQOR, TRUB1, HACD3, DCTN1, KTN1, HNRNPK, RASAL3, HARS1, KNL1, AKAP1, SPTAN1, ANXA7, ZWILCH,
NCAPD3, NCOR2, TMOD3, PATL1, FGFBP1, MRPS18C, TUBB1, HARS2, TAF15, DIAPH3, ACTN2, PBRM1, MTDH, SPEN, NAT10, YTHDF2, VPS33A, CDK12, FANCI, PPP1CA, PIK3R4, SRRM2, ASPH, NF1, RANGAP1,
RPL37, ACTN3, HNRNPA3, XRN2, ILF2, HNRNPM, SOX15, DDX39A, ATR, PPP2R1A, BLM, SMARCAD1, RPL18, INTS6, IFI16, DNAJA1, PRKAG1, PARP1, SETX, EIF4A3, NDUFS1, EPRS1, CPSF4, DNM1, TLN2,
CNOT11, NOC3L, BZW1, FXR1, CWF19L1, RBBP5, RPS3, SNRPD2, CAPN2, GNAI2, DYNC1LI2, YWHAE, XRCC1, MARK3, PRPF6, IMMT, HNRNPA2B1, PTBP3, BABAM1, TAF5L, EXOC7, RPL35, CIRBP, PLS3, IPO5,
LARP4B, PPP2R1B, ATP1A4, KIF21A, EXOSC5, MYO1F, GNAI3, RBM42, CSTF2, VARS1, PSMC4, HNRNPH3, INTS3, FANCD2, ILF3, TAF9, RBM15, CPSF3, ARGLU1, GATAD2A, ARID1A, GEMIN5, CANX, PHF3, UBE2S,
PSMC5, NCAPD2, BAZ1A, TUBGCP2, NELFB, HNRNPUL2, UBE3C, TUBB4B, EIF3A, COPS5, THAP1, MGME1, COPE, LRRC1, RANBP2, DEPDC7, ZNF638, FHOD1, ATM, KIF4A, XRCC4, ZC3H11A, SEH1L, WWOX, IDH2,
U2SURP, VCP, ACOT8, TUFM, NUDC, LSM6, HSPA6, MRPL11, MAGEE2, DNM3, PLAA, CPSF6, ORC2, RFC3, SMC3, RAVER1, CHEK1, CTTN, EIF4G2, RPSA, RFC4, TOP1, CCT6A, PSMD13, POLRMT,
DDX6, ATL3, ACTB, TUBA4A, ELAVL1, MRPS16, ATP5PD, PRMT5, TANC2, RFX5, RBM45, GPATCH4, SRSF2, CCNT1, RUVBL2, ACIN1, HTATSF1, ECT2, UMPS, CHTF18, PPIL4, DDX39B, CDK2AP1, PSTPIP2, SDAD1,
TLN1, LRRC59, SF3B5, SMCHD1, RPL7, YLPM1, MTA3, ATP5F1D, COLGALT1, ESYT1, FIP1L1, CDC20, DRG1, UTP14A, ALDH1L2, DYNC1I2, AUH, POLD3, WDR5, SIN3A, MVP, NUP107, VPS35, EIF3B, LMAN2,
DOCK1, ELMO2, HSP90AA4P, POLR1G, IQGAP1, ETV6, PFKL, AP1B1, HNRNPLL, NSF, SF3B1, DDB1, EBNA1BP2, WIZ, EIF3M, ACLY, DPF2, RNF32-DT, MACF1, PAK1, CORO7, TAOK1, GTF3C1, RPS15A, AGBL1,
TPX2, VDAC2, SNRNP70, EIF5B, SYMPK, RING1, CUL3, PSMD3, NUP153, MRPS9, NR2F2, KCNAB1, MRPS2, RFC2, DLST, PRPF19, EIF2AK2, PES1, BRIX1, KANSL1, VPS36, DNAJA2, VPS51, HNF4A, MICU1,
UTP23, SQSTM1, LCP1, SCAF8, RPS2, PCBP2, GAPDH, PAICS, H1-1, MRPL41, CSE1L, HNRNPA0, CPSF1, NUP37, RPS28, MLKL, EEF1G, PELO, PECR, ERLIN2, GMPS, MRPS31, EXOC4, UBA1, HSPA9,
SH3BP1, RPS10, MTREX, SRSF3, GTF3C2, GEMIN4, MRPS26, ADNP, SLTM, CDK1, COPB2, DDX42, TRIM29, NUSAP1, MCM2, HELLS, PLS1, RPL5, LUC7L2, KHSRP, BUB1, LRWD1, CARD9, TUBA1C, GTPBP1,
SNRNP40, DDX46, IGF2BP2, SEC24C, GNAT3, TAF12, KARS1, SSR4, SCAF11, RAD18, UPF2, CHD8, GNA13, PAK4, NSUN5, CDC42, SUGT1, EEF1E1, SART3, LSM1, IKBKB, IPO9, EWSR1, HSPB1, MRPL48,
NCSTN, HADHB, DMAP1, GFPT1, WRNIP1, ARAP1, AURKA, MRPL12, RBM19, SSB, RPS3A, GFPT2, ATP6V1B2, NOA1, AQR, EIF4A2, MRPS35, PNPLA6, TUBGCP3, KIF5A, POLR2H, INTS13, XPO4, PRKACA, PLRG1,
PDHA1, RPS6KA4, TRIM21, ME2, GATAD2B, PTRH2, PRKACB, KIF11, ATP4A, RPL23A, NAA38, TSR1, RBM39, ATP1A1, LEO1, RPL32, NEK9, TTK, GRK3, RPL21, PCNT, EHHADH, NIBAN2, SHMT2, DDX56,
MBD3, PARVA, SMC1A, NIBAN1, H1-3, THRAP3, GNL3, DKC1, MED12L, POLG, SEPTIN2, ATP2A1, FASTKD2, EIF4G3, ACTG2, CSDE1, ARHGAP4, RPS4X, CNOT12, FASN, POLR2C, NACC1, AARS1, ACTN1, UBA52,
EIF3K, LMNA, TUBG1, HEXIM1, RARS2, E2F4, SF3B3, BUD31, RPS6KA3, U2AF1, HIRA, COL17A1, RFC1, TARDBP, RPS14, FAM120A, CDK9, RPL38, DCTN2, GART, ELP1, SAFB2, POLE, PLOD1, PSMC6,
RBM27, ABCF3, SMARCB1, RPA1, PPP1CC, SF3B4, NDC80, VHL, ILKAP, DDX28, DDRGK1, PSMD6, CSK, SHROOM3, MRPS28, IKBKE, SUPV3L1, PWP1, CLTC, ANAPC1, PRPF8, PABPN1, H1-2, SRP9, UCHL5,
NCOR1, ARF5, YY1, HNRNPA1, KIFBP, TRIM28, HLTF, DDOST, PCF11, SRSF4, TRRAP, RPS13, NBN, EIF4A1, LMO7, NOP53, DBR1, CNOT3, MCM3, CTNNA1, RFX1, CHD7, RPS6, SRSF1, HP1BP3,
BCL7C, RBM22, FUBP1, ANXA2, PKP3, EIF2S1, SCFD2, RAE1, KCNAB2, TRMT61A, NUDT21, DNM1L, RNPEP, HAUS7, NUP93, PTK2B, IPO7, SLC27A2, HNRNPU, LDHA, QARS, NIPBL, HSPA1B, TIMM50, MAX,
MORF4L2, EIF3H, HNRNPH1, CNOT1, HSPA12A, CCT8, PFKP, USO1, STRAP, SNW1, BCLAF1, RAD21, TMPO, NONO, TSLIG2, LPCAT2, MARK2, DOCK2, MRPS15, CTR9, ESYT2, EIF3L, SMARCE1, IK, HDAC2,
DDX41, NOP14, DHCR24, POLR3C, SRP19, EXOSC4, LSM4, ATP5PB, ITPK1, LIG3, CARD10, EEFSEC, PSMC2, G3BP1, DDX23, WASHC5, USP48, ZC3H4, SNRPB2, CLP1, ATP1A2, HSP90AB1, DHX16, POLR1A, SYNCRIP,
NOLC1, TUBB8, SRSF7, CAVIN3, SNRNP200, CDK3, H1-4, MYO15B, RACGAP1, CKAP5, LYAR, CAMK2G, NOP9, HNRNPF, MPHOSPH10, RPL10, POLR2D, MED1, DDX1, ZMPSTE24, TIAL1, LDLRAP1, PRRC2C, RBM26, M6PR,
SRP14, PRR4, SERPINH1, ASH2L, ANAPC2, USP24, CHI3L1, EEF1B2, MRM1, KPNB1, ACTN4, PRCC, PRKDC, ACOT9, FDFT1, ERGIC3, DOCK8, SNRPE, SMARCC2, LRPPRC, GPS2, IPO8, EMG1, YARS2, MTHFD1,
UBL4A, UBE2Q1, SREK1, VIM, MRPS14, EHD1, XPOT, PELP1, KTI12, EPS8L2, YTHDF3, DAZAP1, TJP1, MTFMT, RPS15, CARS1, FMR1, ATP6V1H, IMPDH2, CSTF2T, RRM1, BRD7, RPL36, CDC27, ANLN,
EIF2S3, RAD50, POLR3E, COPG2, EXOC3, ERCC6L, PRPF4, NOP16, LDHB, PUF60, RECQL, GVINP1, RBM7, ATP5F1A, CNP, CCNB1, RPS25, PPM1D, ZBTB7C, SUPT16H, RRS1, TUBB4A, DDX18, DOCK5, TNPO1,
TUBAL3, POLG2, NR2C2, RPL17, RRP12, KMT2C, PLK1, EDC4, DYNC1LI1, MAP2K2, PABPC3, MAP2K3, KDM1A, LRRC8C, PABPC1, RBMX, LRRC40, RIOK1, BTAF1, PAF1, ROCK2, PDIA6, SMN2, KPNA2, MRPL15,
CRYBG1, CPT1A, RPL26, CAT, UBE2M, PPA2, MAP2K7, MAGT1, MRPS27, HECW2, C19orf53, LSM7, TARS2, GNL2, DNAJC9, ALYREF, DIS3, MAGED2, ERLIN1, HSPA5, METTL13, RPS24, HDLBP, HNRNPUL1, SMARCA5,
NAP1L1, MYBBP1A, POLR1C, H1-10, SUPT5H, TRMT6, PPT1, TSG101, APEH, TUBA3E, ZCCHC3, PSMD14, ATG7, MAPK1, LAMA5, MRE11, HMGB1, CYRIA, GRSF1, PKN2, TRMT112, SHC1, ENAH, NXF1, EIF3F,
EXOC1, CTPS2, PRRC2A, PHGDH, RPL22, MYO1E, ZC3HC1, G3BP2, RPS19, SRP54, GTF3C3, MRPS18B, PUS1, MCM5, IMP3, UTP3, FAR1, YBX3, EPB41L3, FERMT1, CUL4A, EIF3C, MCM6, ARFGEF2, RARS1,
CHD1L, RALY, SERPINB8, SRSF6, SNRPD3, RPS17, ATP6V1A, SFXN3, GCN1, ARHGEF2, TPR, ERAL1, CHERP, H1-5, ZC3H15, SUN2, INTS1, IKBKG, SCAMP3, ZFP91, XAB2, RBM17, SUMO1, BYSL, CCAR1,
RCOR1, PPFIA1, HBS1L, VRK1, CSTF1, MLH1, DDX50, HMGB2, TNPO2, SMARCD1, NARS1, ETF1, XRCC5, SMC2, HNRNPAB, COPA, PRPF3, OLA1, NOP56, SRSF5, CCDC86, SLC1A5, ERH, HSPD1, MED4,
NFIC, DHX8, ATP2B1, RPS29, IDH1, KIF27, MRPS23, PPP1R10, MSH6, DHX15, ABCF1, GULP1, GNA12, UNC45A, RAMAC, BAG6, OGDHL, ZCCHC8, PSMD2, CLINT1, PTBP1, AHNAK, MRPL9, LPCAT1, MTHFD1L,
PICALM, MYH9, SF3A3, YEATS4, STAG2, AIMP1, HSP90B1, NUFIP2, AP2B1, CHD3, CCT4, MORF4L1, RPL15, ACTR1A, HUWE1, TRIP13, TRIM25, LANCL1, ATP1A3, CCT5, RSL1D1, PYCR3, COPS3, TUBGCP4, PPP1CB,
YTHDC2, PABPC4, RBM4, HSPA8, RPL24, FYTTD1, AIMP2, AHCY, THBS1, LARS1, RPS26, IGF2BP3, ATAD1, SMARCAL1, BRD4, AKAP8, PSMD1, CELF1, TWF1, EFTUD2, GTPBP4, KIF2C, H4C6, USP15, RBBP4,
DPY30, TSLIG3B, NOC4L, ARCN1, RPL12, CCT3, FUS, KIF5B, LSM3, RPS27, MAP4, NSUN2, ZNF787, TDRD5, RPS18, STAB1, RPP38, SNX12, MRPS11, ADK, DHX9, RNF130, POLD1, UBN1, SEPTIN7,
USP39, INTS8, OPLAH, CAPRIN1, EIF3E, CLGN, NUF2, RPL8, SSUH2, NUP155, NRG1, CCT7, RPL27A, DNAJC13, UBAP2L, SLIRP, KPNA1, RPLP2, SCRIB, MSH2, RBM10, PPP2CB, SEC23B, TUBB3, AFG2B,
SERBP1, MRPS12, NELFCD
